Organism: Homo sapiens
Source: Enrichr library ARCHS4 TFs Coexp
Set type: genes whose expression correlates most with the named gene across public RNA-seq samples
Resource: http://amp.pharm.mssm.edu/archs4

Genes (299):
SETD2, PDS5A, UBP1, TRPM7, RTKN2, MFN2, KMT2D, CTDSP2, ROCK1, KDM5C, JAK1, ABLIM1, ERBIN, NFAT5, DDX42, PRR14L, SLC38A2, FEM1B, LRBA, GOLPH3, UHRF2, CTAGE7P, ZNF217, VPS13D, MTR,
BPNT2, HECTD1, PCF11, PURB, NSD1, EXOC8, FAM13B, PPP4R3A, RANBP2, SLMAP, UHMK1, TASOR2, BLTP1, HAPSTR1, LPGAT1, PRPF8, UGGT1, SHISAL1, ZFP91, HP1BP3, IPO8, PUM2, ANO6, PCMTD1, SCAF8,
HNRNPU, DIP2B, PKN2, STRN, CSDE1, UBR5, CHD8, ELK4, VPS13A, KAT6A, EGLN3, KIF5B, ACIN1, NCOA3, SMG7, ATM, HOMER2, MSL1, RLIM, OXSR1, DENND11, FAM120A, PDPR, ACAP2, SP3,
TOPBP1, TYW3, ACBD3, FAM199X, ESYT2, KDM7A, FNBP4, RIC1, PICALM, EPS15, DCAF8, MID2, MCL1, PARP4, BTAF1, SETD7, TAOK1, DDX3X, ASH1L, ZNF24, PCNX1, REV1, HSPB2, MED13L, SP1,
ZBED6, ITSN2, ZZEF1, CREBL2, OSBPL8, PPP1R15B, TAB2, PRDM2, AHNAK, GTF2I, USP32, BTBD1, MED12, IPO7, MTOR, USP24, SIAH2, ATXN7, TPR, NIPBL, PTBP3, MTMR1, RBM39, R3HDM2, ARHGEF12,
RALGAPB, KDM3B, CHUK, UTRN, USP34, SETD5, MARF1, BLTP2, MTMR3, BCLAF1, DOCK11, CPSF7, IQGAP1, POGZ, DICER1, AFF4, RICTOR, EDEM3, SFPQ, SF3B1, CANX, SMARCA2, KDM2A, RPS6KA3, WAPL,
PTAR1, PIP5K1A, EFR3A, ZNF207, CTNND1, AFF1, HERC1, WASH5P, VPS13C, RAD23B, HUWE1, RP11-488L18.4, SRRM2, SOS2, HELZ, NOTCH2, WAC, CHD2, ANKRD13A, CEP350, KHDC4, DOCK1, CLTC, RALGAPA1, DDX17,
NUP205, USP7, KHNYN, ASXL1, UBR4, TGOLN2, TRAPPC10, ZKSCAN8, PANK3, LMAN1, ROCK2, DMXL1, PPP4R2, GNA13, CHD3, MTMR12, MTPN, SPTBN1, SETX, TNKS2, NUFIP2, DYRK1A, SLC5A3, TM9SF3, ATXN1L,
XPO1, TMEM123, SPG11, CREBBP, RBL2, TRIP12, ANKHD1-EIF4EBP3, KIF13A, ZNF664, ATP11B, COMMD2, MBNL1, DHCR7, TRRAP, WDR26, AHCTF1, SPEN, AHSA2P, CLINT1, ARFGEF2, WDFY3, TIPARP, WNK1, CGGBP1, CNOT1,
TACC1, SMG1, CD46, AP000769.1, TMED5, ZMAT3, DDX6, MED13, CAST, EIF4B, GABPA, OSBP, HEATR1, SPOPL, IRF2BP2, BMI1, PBX2, ZDHHC20, AKAP13, AP1G1, NR3C1, MAP3K2, BAZ2A, CDKN1B, ZNF124,
FBXW2, MYCBP2, TPT1, ATL3, RCOR1, CCNT1, RP11-115M14.1, VCPIP1, UBR3, MIB1, RNF169, FBXW11P1, SMCHD1, OTUD4, SLK, BIVM-ERCC5, NR2C2, UBR2, FAM91A1, DIDO1, DNAJC13, ATG2B, BIRC6, SMCR8, GPBP1L1,
HIPK1, MYSM1, PSME4, LNPEP, VPS13B, PTPN11, ATP2B4, PHF3, TLK2, PIKFYVE, ADAR, ASXL2, SEC16A, MAP3K1, MACF1, ITPRID2, LRRC59, ICE1, IL6ST, NCOA2, CREBZF, OGT, CDK13, NUP153

Set: ZC3H11A human tf ARCHS4 coexpression
